# imaginal disc pattern formation (GO:0007447)

Organism: Drosophila melanogaster
Source: FlyEnrichr library GO Biological Process 2018
Set type: genes annotated to a Gene Ontology biological process

Genes (35):
frc, tws, Egfr, spen, N, Nipped-A, H15, Dad, dpp, nab, Ptip, Pka-C1, tkv, nito, tsh, Apc2, mid, Axn, dom, Dr, arr, Apc, Dll, ds, boi,
sax, ap, Fbxl7, wg, gbb, ihog, lgs, Ada2b, ft, fng
